Organism: Homo sapiens
Source: ENCORI (starBase), predicted sites supported by Argonaute CLIP-seq

Targets (1695):
AAK1, AASDHPPT, ABCA10, ABHD10, ABHD13, ABHD2, ABL2, AC005520.1, AC011462.1, AC026954.2, AC068547.1, AC068831.6, AC073508.2, AC078927.1, AC079447.1, AC091167.2, AC092587.1, AC116366.1, AC118553.2, ACAD9, ACADM, ACADSB, ACBD3, ACLY, ACTB,
ACTG1, ACTR8, ACVR1, ACVR2A, ACVR2B, ADAM10, ADAM12, ADAM23, ADAMTS1, ADAMTS9, ADGRL2, ADH5, ADISSP, ADNP, ADNP2, AEN, AFAP1, AFF1, AFF3, AFF4, AFTPH, AGBL5, AGFG1, AGL, AGO1,
AGPAT5, AGRN, AHCTF1, AHR, AIRIM, AK2, AKAP1, AKAP13, AKAP5, AKT2, AL121758.1, AL353671.1, AL355312.5, AL445685.3, ALDH4A1, ALG11, ALG13, ALG8, AMMECR1L, ANKFY1, ANKLE2, ANKRD40, ANLN, ANO6, ANP32E,
ANXA5, AP000295.1, AP1G1, AP3D1, AP3M2, AP5B1, APC, APOD, APOLD1, APOOL, APPBP2, AQP3, ARF3, ARF4, ARFGAP2, ARFGEF2, ARHGAP1, ARHGAP12, ARHGAP24, ARHGAP28, ARHGAP32, ARHGAP5, ARHGEF26, ARHGEF37, ARID2,
ARID4A, ARK2N, ARL2BP, ARL4A, ARL5A, ARL6IP1, ARL6IP5, ARL6IP6, ARLN, ARMC6, ARPP19, ARRDC3, ARRDC4, AS3MT, ASAP1, ASB6, ASPH, ASXL2, ATAD1, ATF2, ATF7, ATG12, ATG2B, ATM, ATMIN,
ATP11A, ATP11B, ATP11C, ATP13A3, ATP1B3, ATP2C1, ATP5F1E, ATP6V0A2, ATP6V0E2, ATP6V1A, ATP6V1B2, ATP6V1C1, ATP6V1D, ATP6V1E1, ATP6V1F, ATP6V1G1, ATP6V1H, ATP9A, ATRNL1, ATRX, ATXN1, ATXN7L3B, AUNIP, AVL9, AXIN2,
B3GALNT1, B3GLCT, B4GALT1, BACH1, BAG4, BBS2, BCAP29, BCAT1, BCKDHA, BCL2, BCL2L11, BCL2L2, BCL2L2-PABPN1, BCL7A, BCLAF1, BEND4, BHLHE41, BICD2, BICRAL, BIRC5, BIRC6, BLCAP, BMI1, BMP1, BMPR1B,
BMPR2, BNIP2, BORCS7-ASMT, BPNT2, BPTF, BRMS1L, BRWD1, BTAF1, BTBD3, BTBD7, BTF3L4, BTG2, C11orf58, C12orf76, C15orf40, C18orf32, C18orf54, C1GALT1, C21orf91, C2orf69, C4orf46, C5orf15, C5orf24, C6orf120, CACNA2D1,
CALM1, CALM2, CALU, CAMK2G, CAMSAP1, CAMSAP2, CANX, CAPN7, CAPNS1, CAPRIN1, CAPZA1, CAPZA2, CARD8, CASK, CASP2, CASP7, CAV1, CBFA2T2, CBFB, CBLL1, CBLN2, CBX5, CCDC117, CCDC6, CCN1,
CCND1, CCND2, CCNE2, CCNG1, CCNG2, CCNJ, CCNT2, CCNY, CCPG1, CCR10, CCT2, CCT5, CCT6A, CCT8, CD109, CD274, CD2AP, CD44, CD46, CD47, CD59, CD81, CD83, CD93, CD99,
CDC14A, CDC23, CDC25B, CDC37L1, CDC42SE2, CDC50B, CDCA5, CDH11, CDH2, CDK1, CDK14, CDK19, CDK2AP1, CDK6, CDKN1B, CDV3, CENPF, CENPK, CENPU, CEP170, CETN2, CFL2, CFLAR, CGNL1, CHAC1,
CHAMP1, CHCHD1, CHD1, CHD2, CHD3, CHD4, CHD6, CHD7, CHD8, CHD9, CHIC1, CHML, CHMP1A, CHN1, CHORDC1, CHSY1, CHTOP, CIAO1, CIAO2B, CKAP2, CLASP1, CLCN5, CLDN12, CLIP4, CMAS,
CMTM6, CMTM7, CMTM8, CNEP1R1, CNOT4, CNOT6, CNOT6L, CNR1, COG6, COMMD6, CORO1C, COX20, COX8A, CPEB2, CPEB4, CPLX2, CPNE8, CPOX, CPS1, CPSF6, CREB1, CREBBP, CREBRF, CRMP1, CSE1L,
CSNK1A1, CSNK1D, CSNK1G1, CSNK2A1, CSPP1, CTDSP1, CTDSPL, CTDSPL2, CTNNA1, CTNND1, CTSL, CTTNBP2NL, CUL4A, CUL4B, CXADR, CXCL3, CYBRD1, CYP1B1, CYP20A1, CYP4V2, CYTH3, DAB2, DARS1, DCAF7, DCP2,
DCTN3, DCUN1D4, DCUN1D5, DDAH1, DDIT4, DDX11, DDX17, DDX18, DDX21, DDX47, DDX6, DEGS1, DENND4B, DENND6A, DENR, DEPDC1B, DEPP1, DESI2, DGCR2, DGKQ, DHX15, DHX33, DIAPH1, DIMT1, DIPK1B,
DIPK2A, DIRAS2, DKC1, DLAT, DLG1, DLG5, DMTF1, DMWD, DNAAF5, DNAJA1, DNAJB4, DNAJC10, DNAJC16, DNAJC5, DNMT3A, DOLK, DONSON, DPAGT1, DPY19L3, DPYSL3, DR1, DRAM1, DSC2, DSTYK, DTWD1,
DUS4L-BCAP29, DUSP1, DUSP10, DUSP16, DUSP5, DUSP9, DYRK1A, E2F3, E2F5, ECT2, EDC3, EDEM1, EDIL3, EDN1, EEF2K, EFEMP1, EFNB2, EFR3A, EFTUD2, EGR2, EHBP1, EHF, EIF1, EIF1AD, EIF1AX,
EIF4A2, EIF4G2, EIF5, ELAVL2, ELK4, ELOVL4, ELOVL6, ELP2, EMC4, EMCN, EML4, EMSY, ENAH, ENPP4, EP300, EPB41L2, EPC2, EPHA3, EPM2AIP1, ERGIC2, ERICH3, ERLIN1, ERMP1, ERRFI1, ESR1,
ETNK1, EXOC5, EXOSC7, EXTL2, FADS2, FAF2, FAM110B, FAM13B, FAM168B, FAM169A, FAM171B, FAM199X, FAM20B, FAM220A, FAM222B, FAM3C, FAM8A1, FASTKD5, FBL, FBLN5, FBRS, FBXL19, FBXL20, FBXL3, FBXL4,
FBXO28, FBXW11, FBXW2, FBXW7, FCGR2B, FDFT1, FEM1C, FERMT2, FGA, FGD1, FGF2, FGFR3, FHDC1, FHIP2A, FIGN, FLRT2, FN1, FNBP1, FNBP1L, FNDC3A, FNDC3B, FNIP2, FOS, FOSL2, FOXA1,
FOXK1, FOXK2, FOXO3, FRMD6, FRS2, FSTL1, FUS, FXR1, FYRD1, FYTTD1, FZD3, FZD5, FZD6, G3BP1, G3BP2, GAB1, GABRA4, GADD45B, GALNT7, GAN, GAPVD1, GAS1, GATA3, GATAD2B, GBP4,
GCH1, GDAP1, GHITM, GIGYF1, GIGYF2, GINS1, GIPC1, GIPC2, GK5, GLCE, GLI3, GLRX3, GLS, GLUL, GM2A, GMDS, GMFB, GNB4, GNE, GNG12, GNS, GOLGA7, GOLIM4, GOLPH3, GOLT1B,
GOPC, GORAB, GORASP2, GOSR1, GOT2, GPD2, GPHN, GPM6B, GPR137B, GPR63, GRB10, GRHL2, GRHL3, GSE1, GSPT1, GTF2E2, GUCY1B1, GUF1, GULP1, GXYLT1, GYG1, H1-0, H2AZ1, H2AZ2, H3-7,
HACD2, HACD3, HBEGF, HBP1, HDGFL3, HEATR1, HECTD1, HEG1, HELLS, HELZ, HHIP, HIF1A, HIGD2A, HINT3, HIPK1, HK2, HMCES, HMG20A, HMGA2, HMGN1, HMGXB4, HNRNPA0, HNRNPA3, HNRNPC, HNRNPH3,
HOMEZ, HOXA5, HOXB8, HPGD, HS2ST1, HS3ST3B1, HSDL1, HSPA13, HSPA4, HSPA4L, HSPA5, HTATSF1, ID4, IDH1, IGF1R, IGF2BP1, IGFBP4, IGFBP5, IL10RB, IL2RB, IL6R, IL6ST, ING5, INO80D, INPP4A,
INPP5A, INPP5F, INPP5K, INSIG1, INSR, INTS10, INTS2, IP6K2, IPO4, IPO8, IQGAP1, IREB2, IRF2BP2, IRF4, IRS2, ISCA2, IST1, ITCH, ITFG1, ITGA2, ITGA6, ITGAV, ITGB8, ITM2B, ITPKB,
ITPR3, IVNS1ABP, JADE1, JAG2, JAK1, JARID2, JKAMP, JMJD1C, KAT6B, KBTBD6, KCMF1, KCNJ11, KCNMA1, KCTD12, KCTD15, KCTD20, KCTD3, KDELR2, KDM3A, KDM4A, KDM5A, KDM5B, KHDRBS1, KIAA1549L, KIAA1958,
KIF18B, KIF1B, KLF10, KLF11, KLF3, KLF7, KLHL11, KLHL20, KLHL24, KLHL4, KLHL42, KLHL5, KMT2A, KMT2C, KPNA1, KPNA5, KPNA6, KPNB1, KRAS, KRIT1, KRR1, KYAT3, LAMP2, LANCL1, LAPTM4A,
LAPTM4B, LARP4, LARP4B, LATS1, LATS2, LCA5, LCLAT1, LCOR, LCP1, LDLR, LDOC1, LEMD2, LEPR, LEPROT, LGALSL, LGI1, LGMN, LIFR, LIMA1, LIMCH1, LIMK2, LIN7C, LIPA, LITAF, LMAN1,
LMBR1, LMNB1, LMO3, LNPK, LONP2, LONRF2, LPIN2, LRP11, LRP2, LRPPRC, LRRC14, LRRC3, LRRC58, LRRFIP1, LSM4, LSS, LTBP1, LTN1, LUC7L2, LUC7L3, LUM, LURAP1L, LYPD6, LYSMD1, LYSMD3,
LYVE1, LZTS2, MACIR, MAGT1, MAL2, MAMDC2, MAN1A2, MAN1C1, MANEA, MAP1B, MAP1LC3B, MAP2, MAP2K4, MAP3K1, MAP3K21, MAP3K3, MAP4K4, MAP4K5, MAPK1, MAPRE1, MARS1, MARS2, MARVELD1, MARVELD2, MAST4,
MBNL2, MCCC2, MCFD2, MCL1, MCM10, MDFIC, MDH1, MDM2, MED13, MED22, MEF2A, MEF2C, MEGF10, MEIS2, MELK, METAP2, METTL16, METTL2A, METTL9, MEX3A, MEX3B, MFAP3, MFHAS1, MFSD1, MGA,
MGAT4A, MGLL, MGME1, MIA3, MIB1, MID1IP1, MIDEAS, MIEF1, MIER3, MIGA1, MINDY2, MKLN1, MKNK2, MLEC, MMACHC, MMD, MME, MMGT1, MMP16, MN1, MNX1, MOB4, MOSMO, MPC1, MPDZ,
MPV17, MPZL2, MRE11, MRFAP1L1, MRPL15, MRPL30, MRPL35, MRPL43, MSANTD4, MSL2, MTA2, MTBP, MTCL1, MTF2, MTFR1, MTHFD2, MTMR12, MTMR4, MTMR9, MTPN, MTRR, MTSS1, MTURN, MTX2, MXD1,
MYCT1, MYEF2, MYLK, MYNN, MYO10, MYO9A, MZT1, MZT2B, NAA15, NAA50, NAAA, NACC2, NADK2, NAP1L1, NAPB, NAV1, NAV3, NBEA, NBEAL2, NCAM1, NCBP2, NCOA3, NCOR1, NDUFA5, NECAB1,
NECAP1, NECTIN1, NEDD1, NEDD4, NEDD4L, NEMP1, NEO1, NETO1, NETO2, NEURL4, NEXMIF, NF1, NFAT5, NFATC1, NFIB, NFKBIA, NFYC, NGRN, NIBAN1, NIPA1, NKTR, NKX3-1, NKX6-1, NLK, NLN,
NMD3, NME1, NNT, NOLC1, NOP10, NOP9, NOTCH2, NQO1, NR1D2, NR2F2, NR6A1, NRAS, NRCAM, NRIP1, NRN1, NRP1, NRP2, NRXN1, NSD1, NSUN3, NT5C2, NT5DC3, NUAK1, NUCKS1, NUDC,
NUDT11, NUMB, NUP210, NUP43, NUP50, NUP98, NUS1, NXPH1, OAZ2, ONECUT2, OPA3, OSBPL3, OSBPL8, OSTM1, OTUD3, OTUD4, OTUD7B, OTULIN, OXSR1, PABIR2, PABPN1, PAFAH1B1, PAIP1, PAIP2, PAK2,
PALM2AKAP2, PALS1, PAM, PAN3, PANK3, PAPOLA, PAPOLG, PARM1, PARP10, PATL1, PAWR, PAX5, PAXIP1, PCBD1, PCDH1, PCMT1, PCNP, PCOLCE2, PDCD11, PDE4D, PDE7A, PDGFA, PDHX, PDPR, PDS5A,
PDXK, PEA15, PEAK1, PEF1, PEG10, PEG3, PELI1, PELO, PER2, PER3, PEX26, PFKFB2, PFN2, PGAP1, PGM2L1, PHAX, PHB1, PHC3, PHF20, PHF20L1, PHF8, PHIP, PHKB, PHLDA1, PHTF2,
PIGM, PIK3C2A, PIK3CD, PIP4K2A, PIP4K2B, PIP4K2C, PIP5K1C, PKD2, PKIA, PKN2, PLA2G15, PLCH1, PLD6, PLEKHA5, PLEKHB2, PLEKHH1, PLIN2, PLPP5, PLS3, PM20D2, PNPLA3, PNPO, POFUT2, POFUT4, POGK,
POGZ, POLK, POLR1F, POU4F1, PPA1, PPAT, PPFIA1, PPFIBP1, PPIG, PPP1R12B, PPP1R14C, PPP1R3B, PPP2R1B, PPP2R2C, PPP3CA, PPP3R1, PPP4R3B, PPT1, PPTC7, PRC1, PRDM2, PRKAA1, PRKAA2, PRKAB2, PRKAR1A,
PRKD3, PRMT3, PROSER1, PROSER2, PRP4K, PRR7, PRTG, PSD3, PSIP1, PSMB2, PSMB5, PSME3, PSME4, PTAR1, PTBP1, PTCD3, PTCH1, PTGIS, PTK2, PTPN1, PTPN11, PTPN12, PTPN13, PTPRD, PTPRG,
PTPRK, PTX3, PURA, PURB, PXDN, PXYLP1, PYGB, PYM1, QKI, QSER1, RAB11FIP1, RAB11FIP2, RAB12, RAB13, RAB14, RAB22A, RAB23, RAB2A, RAB2B, RAB31, RAB39A, RAB3B, RAB40C, RAB5A, RAB6B,
RAB7A, RABGAP1, RAC1, RACGAP1, RAD1, RAD18, RAD50, RAI1, RALGAPB, RAN, RANBP6, RAP1B, RAP2B, RASA1, RASSF3, RB1, RBBP4, RBFOX2, RBM12, RBM26, RBM39, RBM47, RBM5, RBM8A, RBMX,
RBX1, RC3H1, RC3H2, RCAN2, RCC2, RCN2, RCOR1, RDH10, RDH11, RDH14, REEP5, RELL1, RERE, REV3L, RFFL, RFLNB, RFTN1, RFX7, RFXAP, RGMB, RGS2, RHEB, RHOA, RICTOR, RIF1,
RIGI, RIMOC1, RLIM, RND3, RNF114, RNF125, RNF141, RNF144B, RNF152, RNF217, RNF38, RNF4, RNF43, RNF44, RNF6, RNF7, RNF8, RNFT2, RNMT, RO60, ROCK2, RORA, RPA2, RPIA, RPL17-C18orf32,
RPL28, RPL31, RPL32, RPL39, RPL7L1, RPRD1A, RPRD1B, RPRD2, RPS23, RPS6, RRAGA, RRAGB, RRAGD, RRAS2, RRM2, RSBN1, RSF1, RTL6, RTL8A, RTL8B, RTL8C, RTN1, RTTN, RUBCN, RUFY2,
RYBP, SACM1L, SALL4, SAMD4A, SAMD8, SAMD9, SAMTOR, SAP18, SATB1, SATB2, SCAF11, SCAMP1, SCAMP5, SCAP, SCARB2, SCCPDH, SCG2, SCRG1, SCRN1, SDAD1, SDC1, SDC4, SDCBP, SEC16A, SEC23IP,
SEC24B, SECISBP2L, SEH1L, SELENOF, SEMA6A, SENP2, SENP5, SENP6, SEPHS1, SEPTIN11, SEPTIN8, SEPTIN9, SERINC3, SERP1, SERPINE2, SERPINI1, SERTAD2, SERTAD3, SET, SETD5, SF1, SF3B1, SF3B4, SGTB, SH3BGRL,
SH3BGRL2, SH3BP1, SH3BP4, SHANK2, SIK1, SIX4, SIX5, SKIDA1, SLAIN1, SLAIN2, SLBP, SLC10A7, SLC12A2, SLC15A4, SLC16A1, SLC1A2, SLC1A3, SLC1A5, SLC20A1, SLC20A2, SLC25A13, SLC25A17, SLC26A2, SLC2A1, SLC2A13,
SLC2A3, SLC30A1, SLC30A9, SLC35A2, SLC35D4, SLC35E3, SLC35F1, SLC35F6, SLC36A1, SLC38A1, SLC38A2, SLC39A1, SLC39A10, SLC39A6, SLC44A1, SLC44A5, SLC45A3, SLC4A7, SLC5A3, SLC6A9, SLC71A1, SLC7A1, SLC7A11, SLC7A2, SLC7A5,
SLC7A6, SLC8A1, SLF2, SLFN11, SLITRK5, SLK, SLTM, SMAP1, SMARCA2, SMARCC1, SMARCD1, SMARCE1, SMC1A, SMC2, SMCHD1, SMCR8, SMIM7, SMIM8, SMTN, SMURF1, SNAP91, SNAPC5, SNAPIN, SNIP1, SNN,
SNRNP48, SNRPE, SNX1, SNX16, SNX22, SNX27, SNX30, SNX5, SOAT1, SOCS4, SOCS5, SOD2, SOX4, SOX5, SOX6, SP1, SP3, SP4, SPAG9, SPATS2, SPCS2, SPCS3, SPIN1, SPIN4, SPOPL,
SPPL3, SPRED1, SPRY4, SPTBN1, SPTLC1, SPTLC2, SPTY2D1, SQLE, SREK1, SREK1IP1, SRGAP1, SRGN, SRM, SRPK2, SRPRA, SRSF1, SRSF11, SRSF3, SRSF6, SRXN1, SS18, SSH1, SSH2, SSR1, ST8SIA4,
STAT5B, STAU1, STAU2, STEAP2, STIM1, STOX2, STRAP, STRBP, STRN3, STX6, STXBP5, STYK1, SUDS3, SUGT1, SUMF2, SUMO2, SUMO3, SUOX, SYNCRIP, SYNGR1, SYNGR2, SYNGR3, SYS1, SYT4, SYVN1,
TAB2, TAB3, TACC1, TAF11, TANC2, TAOK1, TARDBP, TASOR, TASOR2, TATDN2, TAX1BP1, TBC1D14, TBC1D20, TBC1D23, TBC1D4, TCEA1, TCEAL4, TCF4, TCF7L2, TCIM, TCL1A, TCOF1, TCTN3, TDG, TEAD1,
TENT4A, TENT5A, TENT5B, TERF2IP, TET3, TFAM, TFRC, TGFBR1, TGFBR2, TGFBR3, TGIF1, THBS1, THBS2, THUMPD1, TIA1, TIMM21, TJAP1, TJP1, TLCD5, TLK1, TLL1, TMBIM4, TMBIM6, TMC7, TMCC3,
TMED2, TMED5, TMED9, TMEM106B, TMEM123, TMEM129, TMEM150C, TMEM158, TMEM161B, TMEM184C, TMEM200B, TMEM209, TMEM245, TMEM254, TMEM263, TMEM33, TMEM38B, TMEM43, TMEM63C, TMEM64, TMEM65, TMEM86A, TMEM86B, TMEM87A, TMEM87B,
TMEM9, TMOD2, TMPO, TMTC1, TMTC2, TMX3, TNFRSF1A, TNKS, TNKS2, TNPO1, TNPO2, TNRC6A, TNRC6B, TOM1L1, TOMM20, TOMM70, TOR1A, TOR1AIP1, TOX4, TP53INP1, TPD52L2, TPM2, TPMT, TRAF4, TRAF6,
TRAM2, TRAPPC13, TRAPPC6B, TRIB2, TRIM13, TRIM23, TRIM25, TRIM35, TRIM36, TRIM4, TRIP12, TRPM7, TRUB1, TSC22D2, TSHZ1, TSPAN14, TSPAN18, TSPAN3, TSPAN7, TTBK2, TTC17, TTC3, TTC33, TTC7B, TTL,
TTLL12, TTLL4, TTLL5, TUG1, TVP23B, TXNDC12, TXNRD1, U2SURP, UACA, UBA2, UBA6, UBAC2, UBE2D3, UBE2E1, UBE2K, UBE2V2, UBE2W, UBE3A, UBN2, UBP1, UBQLN1, UBR3, UBR4, UBR5, UBR7,
UBTD2, UBXN2B, UFC1, UFM1, UMAD1, UNC13B, UNKL, USB1, USF3, USP25, USP31, USP37, USP44, USP46, USP53, USP6NL, USP7, USP8, USP9X, UTP14C, VAMP3, VANGL1, VAPA, VAV3, VBP1,
VCPIP1, VDAC1, VDAC2, VEZF1, VEZT, VGLL4, VMA21, VMP1, VOPP1, VPS13A, VPS13B, VPS26C, VPS36, VPS37B, VPS4B, VPS8, VSTM2A, VTA1, WAPL, WASHC4, WDCP, WDR20, WDR33, WDR36, WDR37,
WDR59, WDR73, WDR76, WDR82, WEE1, WIPF1, WNK1, WTAP, WWC2, WWP1, WWP2, XIAP, XPNPEP3, XPO7, XPOT, XPR1, YAP1, YME1L1, YOD1, YTHDF1, YTHDF2, YWHAB, YWHAZ, Z83844.2, ZBTB10,
ZBTB20, ZBTB38, ZBTB39, ZBTB41, ZBTB5, ZBTB7A, ZC3H12C, ZC3H6, ZC3HAV1, ZCCHC10, ZCCHC14, ZCCHC2, ZCCHC24, ZCCHC9, ZDHHC14, ZDHHC2, ZDHHC21, ZDHHC23, ZDHHC5, ZEB1, ZEB2, ZFAND5, ZFHX3, ZFHX4, ZFP91,
ZFYVE16, ZKSCAN2, ZNF10, ZNF106, ZNF155, ZNF217, ZNF22, ZNF230, ZNF264, ZNF275, ZNF282, ZNF331, ZNF33A, ZNF33B, ZNF362, ZNF365, ZNF410, ZNF445, ZNF503, ZNF507, ZNF516, ZNF518A, ZNF521, ZNF527, ZNF562,
ZNF567, ZNF585A, ZNF585B, ZNF615, ZNF626, ZNF638, ZNF644, ZNF652, ZNF678, ZNF680, ZNF711, ZNF714, ZNF770, ZNF792, ZNF800, ZNF805, ZNF845, ZRANB2, ZSCAN25, ZSWIM3

microRNA: hsa-miR-194-5p
